# congenital nonspherocytic hemolytic anemia 2

Organism: Rattus norvegicus
Source: Rat Genome Database disease ontology annotations
Evidence codes: ISO sequence orthology; ISS sequence or structural similarity

A congenital nonspherocytic hemolytic anemia that has material basis in homozygous or compound heterozygous mutation in the PKLR gene on chromosome 1q22.

Genes annotated directly (2):
- Ntrk1 (neurotrophic receptor tyrosine kinase 1): ISO from ClinVar PMID:25741868
- Pklr (pyruvate kinase L/R): ISO from CTD; ISO from OMIM; ISO from ClinVar PMID:10087985; 4 more

Identifier: DOID:0111077
Synonyms: CNSHA2; hemolytic anemia due to red cell pyruvate kinase deficiency; PK deficiency; pyruvate kinase deficiency; pyruvate kinase deficiency of erythrocyte; pyruvate kinase deficiency of red cells
Parent terms: is a autosomal recessive disease; is a congenital nonspherocytic hemolytic anemia; is a Pyruvate Metabolism, Inborn Errors
